Organism: Macaca mulatta
Source: Gene Ontology annotations
Aspect: biological process
Evidence codes: IBA biological aspect of ancestor; IEA electronic annotation

Genes annotated directly (2):
- SPTBN2 (spectrin beta, non-erythrocytic 2): involved in, IEA
- ARHGEF9 (Cdc42 guanine nucleotide exchange factor 9): involved in, IBA

Further genes annotated to more specific terms (12):
IL1RAP, PRICKLE2, CASKIN1, PTPRS, PTK2B, NLGN1, LRRC4B, CBLN1, PRICKLE1, GRID2, LRFN4, IQSEC2

GO term: regulation of postsynaptic specialization assembly
Any process that modulates the frequency, rate or extent of postsynaptic specialization assembly, the aggregation, arrangement and bonding together of a set of components to form a postsynaptic specialization.
Identifier: GO:0099150
Parent terms: is a regulation of organelle assembly
Regulates: regulates postsynaptic specialization assembly
Child terms with annotated genes: regulation of postsynaptic density assembly (12)
